# negative regulation of mitotic cell cycle

Organism: Arabidopsis thaliana
Source: Gene Ontology annotations
Aspect: biological process
Evidence codes: IBA biological aspect of ancestor; IMP mutant phenotype

Any process that stops, prevents or reduces the rate or extent of progression through the mitotic cell cycle.

Genes annotated directly (1):
- SHR (GRAS family transcription factor): acts upstream of or within, IMP PMID:20739610 | involved in, IBA

Further genes annotated to more specific terms (29):
SIM AT5G39770 AT4G14970 BRCA1 MUS81 BARD1 MRE11 RBR1 NBS1 AT5G63690 SGA2 EME1B AT3G02860 AT5G52950 EME1A ATRAD17 BUB3.2 BUB3.1 AT1G77620 AT5G05510 BUBR1 AT2G20635 RAD9 PPK1 ATZW10
MAD2 AT1G69400 MAD1 ASF1B

Identifier: GO:0045930
Synonyms: down regulation of progression through mitotic cell cycle; down-regulation of progression through mitotic cell cycle; downregulation of progression through mitotic cell cycle; negative regulation of mitotic cell cycle progression; negative regulation of progression through mitotic cell cycle
Parent terms: is a regulation of mitotic cell cycle; is a negative regulation of cell cycle
Regulates: negatively regulates mitotic cell cycle
Child terms with annotated genes: mitotic cell cycle checkpoint signaling (27); negative regulation of mitotic nuclear division (11); negative regulation of mitotic cell cycle phase transition (22)
